# chemical compound accumulation: decreased (3-mercaptohexanol)

Organism: Saccharomyces cerevisiae S288C
Source: Saccharomyces Genome Database phenotype annotations

Genes whose perturbation gives this phenotype (3):
- SER1 (O-phospho-L-serine:2-oxoglutarate transaminase): null, homozygous diploid PMID:22684328
- MKS1 (Mks1p): null, homozygous diploid PMID:22684328
- SHM2 (glycine hydroxymethyltransferase SHM2): null, homozygous diploid PMID:22684328

Parent terms: is a chemical compound accumulation: decreased
